ornithine decarboxylase inhibitor activity
Bos taurus, Gene Ontology annotations

Binds to and stops, prevents or reduces the activity of ornithine decarboxylase.

Identifier: GO:0008073
Parent terms: is a enzyme inhibitor activity; is a ornithine decarboxylase regulator activity
Aspect: molecular function
Evidence codes: IBA biological aspect of ancestor; IEA electronic annotation; ISS sequence or structural similarity

Genes annotated directly (3):
- OAZ1 (ornithine decarboxylase antizyme 1): enables, IEA; IBA; ISS
- OAZ2 (ornithine decarboxylase antizyme 2): enables, IEA; IBA
- OAZ3 (ornithine decarboxylase antizyme 3): enables, IEA
